Organism: Homo sapiens
Source: Enrichr library Orphanet Augmented 2021
Set type: genes associated with a disease
Resource: http://www.orphadata.org/

Genes (112):
- AADAT (aminoadipate aminotransferase)
- ABL1 (ABL proto-oncogene 1, non-receptor tyrosine kinase)
- ACACA (acetyl-CoA carboxylase alpha)
- ADCY6 (adenylate cyclase 6)
- ADGRA3 (adhesion G protein-coupled receptor A3)
- ADGRB2 (adhesion G protein-coupled receptor B2)
- AGAP1 (ArfGAP with GTPase domain, ankyrin repeat and PH domain 1)
- AGRN (agrin)
- AMOTL2 (angiomotin like 2)
- ANKRD13B (ankyrin repeat domain 13B)
- ANTXR1 (ANTXR cell adhesion molecule 1)
- ARHGAP35 (Rho GTPase activating protein 35)
- ARHGAP39 (Rho GTPase activating protein 39)
- ARHGEF17 (Rho guanine nucleotide exchange factor 17)
- ATP2A2 (ATPase sarcoplasmic/endoplasmic reticulum Ca2+ transporting 2)
- B3GALNT2 (beta-1,3-N-acetylgalactosaminyltransferase 2)
- B4GALT2 (beta-1,4-galactosyltransferase 2)
- B4GAT1 (beta-1,4-glucuronyltransferase 1)
- BCAR1 (BCAR1 scaffold protein, Cas family member)
- CAMSAP2 (calmodulin regulated spectrin associated protein family member 2)
- CAP2 (cyclase associated actin cytoskeleton regulatory protein 2)
- CASKIN2 (CASK interacting protein 2)
- CD276 (CD276 molecule)
- CDR2L (cerebellar degeneration related protein 2 like)
- CEP170B (centrosomal protein 170B)
- CERS1 (ceramide synthase 1)
- CHST3 (carbohydrate sulfotransferase 3)
- CNOT12 (CCR4-NOT transcription complex subunit 12)
- COL4A1 (collagen type IV alpha 1 chain)
- CRPPA (CDP-L-ribitol pyrophosphorylase A)
- DAB2IP (DAB2 interacting protein)
- DAG1 (dystroglycan 1)
- DLG5 (discs large MAGUK scaffold protein 5)
- DYNC1H1 (dynein cytoplasmic 1 heavy chain 1)
- EMC1 (ER membrane protein complex subunit 1)
- ENAH (ENAH actin regulator)
- EPB41L1 (erythrocyte membrane protein band 4.1 like 1)
- FAM171A2 (family with sequence similarity 171 member A2)
- FAT1 (FAT atypical cadherin 1)
- FERMT2 (FERM domain containing kindlin 2)
- FGD1 (FYVE, RhoGEF and PH domain containing 1)
- FJX1 (four-jointed box kinase 1)
- FKBP10 (FKBP prolyl isomerase 10)
- FKRP (fukutin related protein)
- FKTN (fukutin)
- GNA11 (G protein subunit alpha 11)
- GPC1 (glypican 1)
- GPR161 (G protein-coupled receptor 161)
- GPR176 (G protein-coupled receptor 176)
- GPRASP2 (G protein-coupled receptor associated sorting protein 2)
- GTF2IRD1 (GTF2I repeat domain containing 1)
- GTF3C1 (general transcription factor IIIC subunit 1)
- HDLBP (high density lipoprotein binding protein)
- IPO9 (importin 9)
- KCTD3 (potassium channel tetramerization domain containing 3)
- KIF7 (kinesin family member 7)
- KIRREL1 (kirre like nephrin family adhesion molecule 1)
- LAMB1 (laminin subunit beta 1)
- LAMC1 (laminin subunit gamma 1)
- LARGE1 (LARGE xylosyl- and glucuronyltransferase 1)
- LARP6 (La ribonucleoprotein 6, translational regulator)
- LRP11 (LDL receptor related protein 11)
- LRP4 (LDL receptor related protein 4)
- LRP6 (LDL receptor related protein 6)
- MAP4 (microtubule associated protein 4)
- MAPK8IP1 (mitogen-activated protein kinase 8 interacting protein 1)
- MAST2 (microtubule associated serine/threonine kinase 2)
- MEGF8 (multiple EGF like domains 8)
- MID1 (midline 1)
- MPDZ (multiple PDZ domain crumbs cell polarity complex component)
- MTCL1 (microtubule crosslinking factor 1)
- MTSS2 (MTSS I-BAR domain containing 2)
- MYH10 (myosin heavy chain 10)
- NCKAP1 (NCK associated protein 1)
- NCS1 (neuronal calcium sensor 1)
- NFE2L1 (NFE2 like bZIP transcription factor 1)
- NLGN2 (neuroligin 2)
- NUAK1 (NUAK family kinase 1)
- OBSL1 (obscurin like cytoskeletal adaptor 1)
- PACSIN3 (protein kinase C and casein kinase substrate in neurons 3)
- PCGF2 (polycomb group ring finger 2)
- PFKM (phosphofructokinase, muscle)
- PFN2 (profilin 2)
- PLXNA1 (plexin A1)
- POMGNT1 (protein O-linked mannose N-acetylglucosaminyltransferase 1 (beta 1,2-))
- POMGNT2 (protein O-linked mannose N-acetylglucosaminyltransferase 2 (beta 1,4-))
- POMK (protein O-mannose kinase)
- POMT1 (protein O-mannosyltransferase 1)
- POMT2 (protein O-mannosyltransferase 2)
- PTPN21 (protein tyrosine phosphatase non-receptor type 21)
- PTPRG (protein tyrosine phosphatase receptor type G)
- PTPRU (protein tyrosine phosphatase receptor type U)
- RBFOX2 (RNA binding fox-1 homolog 2)
- RHBDF1 (rhomboid 5 homolog 1)
- RXYLT1 (ribitol xylosyltransferase 1)
- SCARA3 (scavenger receptor class A member 3)
- SEPTIN8 (septin 8)
- SEZ6L2 (seizure related 6 homolog like 2)
- SYDE1 (synapse defective Rho GTPase activating protein 1)
- TBC1D16 (TBC1 domain family member 16)
- TCAF1 (TRPM8 channel associated factor 1)
- TEAD1 (TEA domain transcription factor 1)
- TENM3 (teneurin transmembrane protein 3)
- TMEM132A (transmembrane protein 132A)
- TMEM237 (transmembrane protein 237)
- UBFD1 (ubiquitin family domain containing 1)
- USP22 (ubiquitin specific peptidase 22)
- WFS1 (wolframin ER transmembrane glycoprotein)
- YAP1 (Yes1 associated transcriptional regulator)
- ZFYVE9 (zinc finger FYVE-type containing 9)
- ZNF629 (zinc finger protein 629)
- ZNRF3 (zinc and ring finger 3)

Gene set: Walker-Warburg syndrome ORPHA:899
